Organism: Homo sapiens
Source: TFLink, small- and large-scale evidence (part 1 of 2)

Targets (4373):
PRKCI, TSPAN11, CCDC13, TMC1, CERS5, HS3ST3B1, NDUFA3, HDLBP, ZFPM2, SLC16A1, RRP15, ELOF1, XRCC6, RNF169, NOAZFP, EXOC8, SMC3, FBXO36, RPS10-NUDT3, PNPT1, MRPL39, MKRN1, TCF7L1, CEACAM21, AFTPH,
DNAJA2, MARVELD1, MBIP, ZNF226, DCAF4, MED8, DENR, EPDR1, ZNF740, KDM3A, MYCBP, ACAD8, SNX12, CDCA8, KIFAP3, NFX1, MRM3, SMARCC1, POLR3B, ANAPC1, BCL10, ELP4, STARD3NL, PLTP, FAM53C,
TBC1D9, POLR1A, STK32C, FH, TMX1, TMEM87A, WARS2, NME1, ATP6V1G1, MRPL43, LTBP4, NEMP1, WDR49, SLIT3, USPL1, ELAVL4, RGS9BP, SRSF9, ACP1, ABLIM2, CENPQ, GIPC2, GLG1, CFAP126, ZBTB17,
VPS25, SCAF11, STAU2, GMIP, SPACA5, TFG, HSF2BP, NARS2, COPZ1, SIRAL1, R3HDM2, SNRPE, ARF4, SESN3, LCOR, ZNF579, OTUD7B, CYB5B, IQGAP1, CDC5L, CDC50A, CYP4F8, ARL13B, CTU1, CALR3,
VPS41, VDAC3, FADS2, NBN, ARNT, RPP14, ERLEC1, FAM219A, NDUFC1, DRG1, EIF3H, UQCR11, RBM25, C4orf33, KDM1A, RPGRIP1, CRAMP1, MSI2, XPO7, MAFG, SIDT2, LDHA, TOMM40, TDRD3, ODC1,
HEXIM1, ZBTB45, POLR2C, ELMO1, ZNF628, ZSCAN30, BSDC1, ZBTB43, ID1, DEPDC1, USH2A, MID1IP1, MAX, RPL7, ZNF879, TMPRSS5, ZNF44, PFKM, UBE2D3, ADGRB3, GTSE1, CREM, HNRNPUL1, ITPRID2, CHMP7,
PBX4, PPM1H, HNRNPH3, KMT2A, MIB1, RABIF, ACAA1, POLH, CD200, INKA1, MTERF4, SNRPA, FIZ1, CCNI, LONP1, SPG7, HEATR5B, CCDC146, MYO1E, ULK4, EXOSC3, RCL1, CLK1, RPP40, MTRF1L,
TRAPPC6B, DNAJC17, ACYP1, CYP20A1, ATXN2, PPP1R8, C16orf46, FAM174A, CC2D1B, DLEU1, ZNFX1, PTTG1IP, TRUB2, MRPS18C, TENM2, MDN1, CHTOP, RPL22, PTTG1, CNST, SUGCT, HSPA13, PECR, TIMM8B, PKNOX1,
CCDC93, CFAP119, HSPD1, FLYWCH1, PAAT, RAB36, WWOX, DBI, ZNF830, PHF7, SLC38A6, SLC39A7, TRAPPC2, MTCL3, SYS1, SLC22A4, NUF2, DCPH1, MAP1LC3B, VPS45, NIT1, MAN2A2, SNX13, GTF3A, HNRNPUL2-BSCL2,
CBX8, RAD51, CREBRF, DHX32, GAP43, MRPS27, DNM1L, BBC3, THBS3, EIF1, NRF1, TMEM14B, RRAS, RSPH3, INTU, GNAI3, DYNLL1, PDCD11, LIN54, UBR3, CSGALNACT1, CCT2, INTS12, UBTF, CADM2,
ASPH, C1orf35, PGK1, RPRD1A, NUDC, RBM42, FAABTP, FBXO38, H2AC4, DNMT1, NOP16, HSPA9, EIF3M, GLOD4, PRDM4, MYL6B, MRPL12, POP5, KPNA4, SNW1, OGG1, PRKAR1A, POLE3, CCDC61, TDRKH,
KRIT1, HSPE1, SCAMP2, ENDOG, CRBN, CCDC59, YWHAZ, RERG, LAMTOR5, EFHC1, ACACA, SAP18, ZRANB3, TRIM41, FGFR1OP2, CAMLG, COG2, SSR4, FANCD2, PLCL1, ZNF420, RNF40, NDUFA7, EPCAM, SRSF11,
ARGLU1, ARHGAP26, KCNH2, TRAPPC2B, RBM17, BRMS1L, SRPRA, SHC4, HEXA, RAF1, HSP90B1, RPS28, NDUFB9, ZNF410, NRG1, RARS1, LCA5, ETFRF1, DIABLO, SEMA3C, FAM13A, ERCC2, POU2F1, SNX2, AFG2B,
AP4S1, GNS, MIA2, TMEM231, NR2C1, SPRYD3, TDP2, DCAKD, TESK2, PRKCE, RAP2A, COPE, TRIR, PSAT1, CENPU, RPS26, PARPBP, SMIM10L2B, ANAPC5, SDHC, SMAD5, MCAT, C5orf34, SDK1, MED11,
GRPEL2, SAR1A, EIF3A, BLCAP, PET117, MED20, LRRC59, FABP7, BOD1L1, MAPRE3, CACYBP, SRRM1, ITSN1, MED30, USP28, CTNNA2, ATP6V1F, ZNF234, LTA4H, ZFYVE16, TXN2, SH3YL1, DMD, LRRD1, FDXACB1,
GLB1L, OTUD6B, USP42, PHOSPHO2, C2orf69, HAT1, STOX2, TOB2, MICOS10-NBL1, LONP2, PKM, TENM4, ATG7, SORBS2, TPX2, IMP4, PHF13, DOHH, SRF, LENG8, ARPC5L, BSG, MAPRE2, ACAD9, EPC1,
DPY19L3, MXD1, PACRGL, CFAP61, LARP7, LUC7L3, ZWINT, DARS2, NOL4, TMEM167B, P3H1, CDC16, CKAP5, BDP1, TPMT, C2orf81, NUBP2, UBP1, CDK5, TTC19, BFSP1, MRPS31, RPS7, ZNF14, NECAP1,
NAA25, PAN2, ZC3H12C, SLC1A3, ZSCAN18, AGBL5, ZNF33A, SNAPC5, DNAJC25-GNG10, FASTKD4, NDUFB4, ATP5MF-PTCD1, SEC16B, DYRK1A, UQCR10, H2BC11, CARD10, BORCS8, HMGCR, MUC12, ITGB3BP, LRRC28, FOXP2, TARS1, PRPF39,
CTIF, MPHOSPH8, SNAP23, IPO11, SHMT1, GOSR1, PGLYRP4, SLC16A13, SYN1, KRABD1, RND2, RPGR, MYADM, SLC25A37, CDC25C, BAZ1B, MANEA, MPHOSPH9, MIPEP, TRAK1, FRYL, ANKRD11, CHD8, ZNF140, C18orf32,
KRCC1, REPS1, TM9SF2, DHX35, SESN1, POLE2, RC3H2, COPS4, TM2D1, TMEM259, AP3S1, DNAJB12, TCP11L1, SNAI1, INSIG2, POLR3GL, AP1M1, DUSP19, PRCC, HMGB1, UNK, TXNDC11, APTX, MPV17L2, CUL9,
ATRAID, MT-ND3, PRKAB2, ARV1, SPRTN, SFMBT2, ASB8, RPL26L1, AATF, EIF2A, NR1D1, DIMT1, RTKN2, PATJ, ATXN3, ZNF624, CFAP161, BAZ2A, DOP1A, SEL1L2, GTF2F2, XPA, PPP1R21, ZNF212, FHAD1,
TMUB2, OMA1, MACROD2, EYA1, CCT3, NSDHL, METTL25, ANKRD28, TDP1, GEMIN6, PPP1R3D, SF1, AURKAIP1, ANKRD6, SNX14, DDX39A, CA13, PHACTR1, SBDS, MECR, MTIF3, ASAH1, PANK3, CFAP184, ZNF382,
ZNF471, LYRM7, FNIP1, BLM, RACGAP1, FANCG, RPS15A, BKGD, RPS12, RPUSD2, IL6ST, ATG10, NOX5, KCTD9, CDK11A, NDUFS6, STK25, SERPINE1, TATDN2, CHPF, KLHL12, CMTR1, RASAL2, TRAF3, NABP1,
NHLRC3, ZC3H8, P4HB, LINS1, UBR7, TEKT1, TRDMT1, SPINK5, LZIC, DNAJC18, MAP3K4, TMEM14C, RSF1, PDE8A, IL4I1, NSG2, SERTAD2, PPRC1, SLC25A42, NOC4L, POLD3, MARS1, EIF5B, SF3A2, SYT4,
LPXN, IFT81, PIGL, SARNP, ANKS1B, AKNAD1, SRPRB, ALG14, CYP2R1, SSR3, ELP2, RARS2, DNMBP, GHRHR, ARMC6, TBC1D19, ZNF75D, ADAM9, TTC23, CYB5R4, NAGPA, ESRRA, DHX40, NHP2, RPL32,
STIM2, FANK1, AHCYL1, CEP95, NUFIP2, PGAP4, CCNYL1, DDX42, SELENOI, CHD9, GTF2E2, FZR1, CAND1, GRIP1, SOS1, VIM, CLIC4, CCDC12, TRPC1, ZNF446, PFDN2, MSANTD3, KRR1, DHODH, CABIN1,
HLA-DMA, DDX17, ANKRD34A, DDX46, GAN, PFKFB4, RBPJ, IFT74, PLCH1, EMD, ZNF823, LRRC46, ITCH, CLCC1, SPHK1, ATP5MC2, ATG5, TYK2, LCA5L, NEK2, UGGT2, ARHGAP4, QRSL1, GRK6, GIGYF2,
SNX25, BCAR3, SPAG16, EXOSC5, ZMAT4, METTL15, NDC1, PKNOX2, THUMPD1, PRMT5, PLAA, PPTC7, RNF34, MYO9A, MORN4, C6orf118, PIH1D1, KIF15, TNFRSF21, AFF4, LARGE1, VXN, TUBE1, TRAK2, LARS1,
FBXL16, KDM4A, KDM2A, TMEM39A, UBQLN1, RPS13, RTL5, FUZ, PTRH2, ABCA3, C2CD3, MRPL53, CELF6, TTBK2, ELF1, ERCC5, EHMT2, CXXC1, LMF2, BRF2, NET1, SAR1B, RRM1, SNAPC2, CSTPP1,
ADAM23, ZFP91-CNTF, NPRL3, THAP4, RALYL, MFSD1, DPYS, EPHB1, BCL2L1, PARP2, ZNF749, CYP1B1, DPF1, IFNAR1, ZNF408, MAGED2, GUK1, HMGN3, SMG6, OSBPL3, DHRS9, DAXX, RTN3, AADAT, SLAMF6,
NAPA, GRPEL1, PTCD3, NDUFB6, JMJD4, SPCS2, C2CD2L, CSDE1, MCOLN1, TMEM43, CRIPAK, COPS2, PINX1, EXOC1L, MLH1, TRIP12, THOC1, EIF5A, KHSRP, KIF14, PCNP, MAP3K12, ZFP69B, ATP5MC3, HES4,
BBS4, ATP6V1G2, SGSM2, TRIOBP, ZNF182, ZNF668, CAPN7, SKIDA1, WDR90, MEN1, VPS50, USP1, IP6K1, ATP2C1, EIF3K, MRPS33, CLASP2, SNRPB, SKP2, SETX, ZNF24, KIF2C, PRKCZ, CAPS2, ZNF337,
IGSF9B, KNTC1, GTF2H1, ASCC1, STXBP3, TUBGCP5, POLR1F, AP4M1, LARP1, TSN, PAK1IP1, THAP1, CDK5RAP1, DTD1, JAKMIP2, HARS2, NRXN3, UBR1, GPSM2, EML2, SEMA6A, DDB1, KDM6B, XRCC1, PRUNE2,
SYT1, FIP1L1, NOP53, IST1, PRTG, TMEM209, OGFOD3, CELF3, HINFP, TPP1, MAP3K7, TZMP1, OXNAD1, FAM193B, NDUFB3, C12orf43, PSMC4, SPART, HDGFL2, INTS8, CCDC142, TSPAN19, PMM2, HOMER1, LSM11,
ETAA1, ZNF430, ZNF646, RALGAPB, RAD21, ARMC7, BCAS2, LIN52, GOLPH3L, SKA1, RAB14, NMNAT1, STAMBP, ATP5IF1, DDX51, CACUL1, MEPCE, VCF1, MAML2, NREP, COX7A2, POMGNT1, TMTC3, RAD51AP2, TIMM13,
PDCD6IP, TXNDC16, MFF, EDRF1, CLBA1, ABHD13, RIOK3, PSMD5, RWDD4, NBPF1, CFAP54, PPP2R1A, RAB1B, ABRAXAS2, SPRING, ANKHD1-EIF4EBP3, ECT2, FITM2, NCBP2, ZNF101, ARHGAP1, DST, ZC2HC1C, PRPF40A, RNF141,
SNAPC1, SF3A3, MMRN1, MARCHF5, TCFL5, NIPSNAP2, RDH14, C9orf85, COQ8A, ORC3, NSFL1C, MAP2, MMAB, CENPC, MRPL1, HMOX2, LRRTM3, C2CD5, RAB11A, MRPL45, SON, MRPL22, FKBP15, AAGAB, UVRAG,
MZF1, GLRX5, ZNF846, ZNF284, TFRC, NCALD, NUP98, UBE2I, PHF23, BTBD3, BLVRB, SPHK2, SPG21, NDUFA11, TMEM65, ANAPC4, E4F1, TMEM44, ANXA2, STAG1, FBXO15, SNUPN, XPOT, AURKA, GOLGA4,
TMEM250, SNX16, PPP1R12C, RAD50, DOK6, ABCB8, CNN3, PMS1, TOR1A, MRPS17, UBE2T, EIF4A1, IFT46, CTDP1, PHKG2, TRAPPC1, RNF149, KIAA0586, CISD1, MRPS18B, LRRC27, SLC36A1, RNF168, SLC18A3, PLCXD1,
E2F6, BCL7A, CCDC191, RNFT2, PPIG, GMEB1, MTMR2, SMPD1, UIMC1, RSRC2, EXOSC9, PURB, TKFC, SNTG1, GZF1, INTS3, CNBP, RELL1, CENPM, APOLD1, CDH20, CANX, AGPAT4, ALG5, MIX23,
ZNF699, ZNF708, GON4L, RAD23A, MCF2L, TPR, ACOT13, WDR41, TPT1, CDK13, ABTB2, YPEL5, SLC2A11, MMACHC, PFN2, PANK1, CAMK4, NEUROD1, FZD8, TECR, RAB11FIP3, JARID2, UTRN, CEP192, EGLN2,
GOT2, CAPRIN1, CCPG1, DTD2, AMD1, DUSP18, RCN1, RPRD2, RUFY3, BHLHE40, NTAN1, WDR89, ANKRD49, TMEM256-PLSCR3, DPM3, TASP1, GTPBP8, DCAF8, RTF2, MAK16, BPTF, BCL3, LAS1L, EHD4, RBM7,
KRTAP19-3, STK17A, DVL2, SLC25A19, ASB3, CLDN12, ID2, RWDD1, AASDHPPT, STN1, DNAAF11, BCKDHA, ITGB1, MRPS9, TBC1D12, MED25, TALDO1, PRORP, ACAP3, PTBP1, CPEB1, BROX, ATP6V0A4, MOB1A, TFIP11,
ATP1B3, SCAF1, CDKL3, CCDC30, NCOA1, IER3IP1, CFAP210, FAM216A, PNRC1, ZNF547, VIPAS39, DNAJA3, ALG8, CMPK1, RBM6, PPP2R5B, LMNA, PAK4, BBS12, SMAD4, RFX1, PIP4K2B, ACAP2, MRPL38, VAPA,
STYX, PRMT9, IMMP1L, PALMD, ZBED4, PIPOX, ZNF324, ARMH4, SLC60A1, TPM3, NCOR2, EXOC5, ACTR3, CAMK2N1, TULP3, PANK2, ATP5MF, ASS1, DUS3L, ARMC1, EIF2AK3, ERMN, SRSF3, CCDC186, ODAD4,
MKS1, EIF3F, RTTN, GTF2A1L, VEGFA, ATAD1, LSM8, USP17L18, ABCG1, ENDOV, CCDC167, SNRPC, LGI2, ERICH6B, GTF3C3, CFAP99, DSN1, ZNF106, ETFA, VPS18, DACT3, RAPGEF2, ZNF391, RPS6KB2, CBX3,
PHF14, ATF5, GSTA4, MTMR12, DR1, NRDC, PTPN13, HNRNPR, RSL24D1, ATL1, MSANTD4, FDPS, MRPL16, PAPOLA, BIRC6, LMAN2L, MYG1, SENP8, PRPF38A, COX11, CPEB3, TUBG1, CLDN11, USP47, MAP2K2,
TLR1, RALGAPA2, EPRS1, ATM, ZCWPW1, CATSPERG, ZNF614, ADAM17, PSPC1, VPS4B, NDUFA8, FBXO7, MATCAP1, ERRFI1, ZMAT5, STRN3, CYRIB, UFSP2, POU6F2, SF3B1, ATP5MK, TBC1D7, FBXL9P, CTNND2, MTF2,
GTF2H4, IFT38, PKN2, ZNF302, ATP6V1G2-DDX39B, TMEM69, POLDIP3, ZNF567, PSMA1, CHURC1-FNTB, MAP2K4, TARBP2, LRRC40, TDG, LRRN3, SLC1A5, SPRED1, GSTK1, CDC42EP3, SLC67A2, MEGF8, FNDC3B, ASXL2, SDHAF4, METTL6,
DAB1, SRP68, SMPD4, COPS7A, SNRPF, ZNF329, CSF2RA, C22orf46P, AGPAT1, APEX1, C2, NCBP1, GPATCH8, TBR1, TATDN1, GPANK1, ALKBH4, GLO1, EMC2, NTPCR, SH3RF1, ANP32E, TRIP11, KCNQ2, LRRC2,
TMEM41A, PSMD13, SOD2, CENPT, ERCC4, CSAD, SNRPG, SOX5, HYKK, ACOX3, MRPL18, MBD4, ZNF30, MRPL57, ZNF625, PPP6R1, NHSL1, RHOBTB1, CDC37, FARP1, TCF19, TCF7L2, MUS81, FRG1, PLD6,
HNRNPA1, VPS33B, DTNB, RUBCN, SNRNP35, LAMTOR4, FKTN, TCEANC2, MTHFSD, CSNK2B, UBE2B, STX16, TRAF3IP2, PCLAF, KANK1, ZFP14, SETDB2, GCSH, C15orf40, SPRYD7, FBXO21, PSMD14, RSRC1, CDC40, CCDC102B,
NSMCE3, EFCAB7, FRS3, EPG5, FARS2, ZNF526, SLC9A1, FBXO46, ZNF19, CLP1, HECW2, WDPCP, PIK3R2, MARS2, SFRP2, FLVCR2, PLEKHG2, XPO1, ACAD10, SH2B1, POC1B, POLR3E, TUBB, LIPA, UCHL1,
PDXP, ING3, CFL1, ZNF331, AKT1S1, LEO1, SC5D, TIAL1, RAC3, ZNF780B, RPS16, EIF3I, ZNF821, RER1, EPHA7, UBA2, POC1B-GALNT4, PRPS1, C17orf75, INO80B, CDCA2, SUFU, GPHN, MSL2, ELP5,
KDM2B, SNX11, ODF2, CCDC174, DYNC1I2, ITGB1BP1, ZNF625-ZNF20, DRAM2, LIPT2, GAK, SVOP, CDR2, EPS15L1, CDK8, WDR74, RAB35, SSNA1, ARFIP1, NSA2, DISP1, MDC1, USP49, SCAPER, PEAK1, PASK,
ALKBH2, TAB1, UBE2H, ZNF682, QTRT2, ABHD10, RRP1, SMIM10L2A, ZNF174, CNTN1, PREPL, OIP5, COQ5, PPP2R5A, FMC1, ERC1, TICAM2, ATF7, IFT70A, NUP133, BRK1, TPD52L2, MLXIP, RBM19, RBM12,
TPGS1, MAPK8, STAT1, SRFBP1, MTPN, DDX49, SH3BP5, CDKAL1, RPUSD4, ANKRD10, RPL9, RPLP0, LAMP1, CASP9, TENT4A, NFATC3, MFAP1, SLC36A4, SIK3, GART, RAB10, POLD1, CDKN1C, CCDC9, LIN28B,
MAP3K13, STX12, RAB3GAP1, HMGXB4, FAM81A, C1orf159, SAP30BP, WASF1, ZBTB11, CGB7, WDR18, SYBU, INTS4, CISD2, VAV3, EVI5L, LZTS3, FNBP4, HAUS3, LYRM2, INPP5K, UBA6, UTP11, ZSCAN5A, PLEKHA2,
GRHL1, RSRP1, WDR54, PDS5B, ANKRD26, CCDC90B, STX7, AP2A1, NOA1, ACVR2A, CHP1, RPL37, STRAP, TMEM126B, RAB2B, CDH11, ZNF189, POMT2, TTL, VGLL4, RPS24, LDAH, SDHA, EEF1A1, POLR3K,
NFIA, RBM4B, YIPF5, ZNF571, ANKRD37, MOK, ALG10B, SELENOH, ANGEL1, FBXW11, SPTY2D1, MBD3, HM13, MAP2K1, ADIPOR2, UBE2V2, DCUN1D4, RNF216, YARS2, LRRC74B, RABGGTB, SACM1L, LIN37, SLC25A51, COX6A1,
LIMA1, CFAP68, SCAI, RPS3A, MUSTN1, HAPSTR1, SGPP1, SNU13, MTHFD2L, CCDC150, MYH10, EEF1G, PLEKHH1, NT5DC1, CARNMT1, SCNM1, SOCS7, NCOA3, CEP350, FOXD1, DBP, IFT20, CREB5, C1orf74, CCNB2,
ZNF385D, DCN, TPGS2, SLC25A3, CNIH1, DPH3, ACAD11, ZNF148, NDUFA5, WASHC4, MTG1, SNF8, UBR5, GOLGA1, ZNF576, PPM1K, NFU1, PRMT2, RGMA, CARD8, NSL1, GRIA4, UBE2V1, TICRR, ANKZF1,
PCSK4, NEIL3, MTMR4, ZNF440, SWSAP1, PGP, CCND1, COQ7, TRAF2, TTLL3, MAN1B1, MCMBP, KANSL2, RAD54B, MBNL2, CDKN2C, RRP12, HYCC2, CCN2, TMEM128, MT-ND2, RAB6A, JOSD2, RPL27, DYNLT1,
BUD13, PSPH, PUM3, YBEY, CSTF1, MCM10, WDR45B, SCRN3, DNAJC24, TMEM18, TIMM8A, PGD, ATAD2, PCBP2, NUP62, C1orf53, PTDSS2, SNAP29, CNGA4, ZCWPW2, UQCRC1, ERP44, SOX6, TSEN34, MITF,
HMGN2, SFXN2, LRRFIP2, KCNN3, SUCNR1, TBC1D23, PDCD5, RBSN, MED9, EIF2AK1, SETD4, SKA3, RNF220, ZNF10, CLIP1, UBL7, HSPE1-MOB4, LIMK2, SEC24A, ATP13A4, GPR141, TBC1D2, RIIAD1, RPS27, GANC,
PTCH2, CCDC97, ALS2, UTP3, RAP1GDS1, MMS22L, VKORC1, CETN3, C2orf76, HMBOX1, TOGARAM1, MPZL3, TNKS, PSMD3, NXF1, HORMAD2, ACP7, MAML3, DCAF16, ZBTB38, PRR3, COX16, TBCD, HDAC11, ATP6V1A,
ATPAF2, RNF130, WDCP, DLEU7, CASC3, GATC, CCNT2, GDAP1, DZIP1, STX16-NPEPL1, SEC31A, PNKD, APIP, INTS9, RELCH, OSGEP, GMCL1, NEURL4, MT-ND4L, DNAJB5, RBKS, ART5, ZNF155, CDK7, TTLL9,
LRRC49, ZSCAN2, C12orf60, TMEM14A, TFB1M, MTERF1, ZNF37A, LYPLAL1, RSPH4A, NUP58, RNF139, C19orf44, PHF6, MAPKBP1, ZBTB16, TRIT1, ZNRF1, TMEM60, HNRNPA2B1, TRA2A, ILF3, RASA1, PARK7, SUB1, CTR9,
TERF2, ERBIN, MCPH1, TMEM161B, ASNSD1, SLC6A13, LYSMD1, SWI5, MATCAP2, PRRG2, ANK3, ZCCHC2, CCM2, MRNIP, SERPING1, VPS33A, HACL1, TSLIG2, EPS8, DZIP3, CXXC4, NUSAP1, RIBC1, EID2B, FAM111A,
BAX, HECTD2, ORAI3, SPCS3, FRMD4B, NUP54, CBY1, RANGAP1, RCBTB2, SRGAP1, IRF2BPL, AFG3L2, SRSF5, RANBP6, ZDHHC17, SPG11, KCTD16, POLR2A, IFT172, SRP9, CEP57, LSG1, TMEM179, HOMEZ, KIF11,
RNF26, NRP1, EIF4G2, FAF2, TINF2, RALBP1, MED23, TATDN3, KIF22, MAD2L1, SMARCAL1, SCAMP3, HEBP1, UMAD1, TRMT2A, MTCH2, RPL18A, DTL, RPTOR, ECE2, ABAT, C1orf174, DDX23, GFER, PSMA5,
MTHFR, ZHX1, DNAJB4, PHF21A, RXRB, SGTA, CNOT1, LRP3, PGM1, WASHC2C, PABIR1, FAM76B, GLE1, RNF111, LIG3, MAN1C1, C4orf46, SEC24D, PLD3, CIP2A, BPGM, LENG1, NR2F1, HIBADH, PAX3,
PRKCSH, MRE11, WDR19, CDNF, FBXL19, HP1BP3, SCP2, OSBPL8, FICD, RGL1, TMEM67, TMF1, PREB, ZNF2, YTHDF1, TEDC1, UBE2E1, TTC14, DYNC2I2, API5, TADA2B, PCDH15, TRMT11, SELENOK, ZSCAN32,
PARP3, SAMM50, ZNF799, KDM8, TUFM, KIAA1143, C1GALT1C1, LSM10, NBEA, USO1, PPM1A, LIMCH1, BTD, ANKRA2, AVP, THAP6, DMAP1, SP2, LIN9, TTC13, TMEM143, ARL6IP6, PGLS, NEMF, ENPP3,
TYW3, THAP7, CEP15, SBNO1, USP24, CDCA5, CCDC66, SUPT3H, PPP2R5E, PLK3, MAPKAPK5, COMMD8, FAM220A, CUL2, TTC33, SEC22A, KANSL1L, NDUFAF5, TOMM34, GSS, PDHX, MICOS10, ANK2, SLC25A27, LNP1,
PTBP3, YWHAE, ZNF324B, CFAP298-TCP10L, GLI1, NUDT15, ZNF781, MED7, FRA10AC1, ZNF687, USP8, TAS1R1, TNRC6A, NCAPH2, ACTN4, TFPT, PPP1R12B, NAP1L1, RPS29, TMEM59, HECTD4, CADPS, FBXO33, EIF4EBP2, RRAS2,
ASXL1, FAM234A, HNRNPA0, RNF5, KATNAL1, PCGF1, DNAAF10, WDR59, PER1, PIK3CA, PRADC1, EXT2, DYNLT2B, NDST4, PPP1R10, EMC7, CHMP4B, APC, MRFAP1, TRAPPC8, IARS1, WDHD1, CUTC, BMF, DAZAP1,
DCAF13, CDC6, RPL18, GLCCI1, ALDH5A1, TSLIG3C, CNOT6, SLC60A2, TMEM70, PCNX4, SMARCA2, DIP2B, ARL6IP1, LARP1B, ZFYVE21, PDCL3, GOPC, RCAN1, ARFGAP3, NIBAN2, SRP54, MRPL30, TRMT5, FXR1, HNRNPF,
AIRIM, CDH13, THTPA, GOLPH3, TPP2, TMEM91, EIF3D, C8orf44, ZCCHC7, POLK, SPTLC1, CENPF, GEN1, PTBP2, FOXP4, MLF2, ZNF584, KANSL3, ARHGEF18, RERE, THAP10, DNAJB9, BAG6, CCDC28B, WDR48,
BLOC1S4, FUT9, SRRM4, PHC3, BRAT1, PRSS38, AHCTF1, MTRR, SPAG7, CDC27, GNAQ, ACO2, POLR2B, TBC1D13, ATP6V1D, BYSL, YTHDC2, SNAP47, MRPL34, CTNNB1, SH3BGR, MASTL, GTF2B, CYCS, MRPL49,
TMEM50B, FBXO9, NFYB, SDHD, ORMDL2, SARAF, CYP39A1, RTN4, DPCD, INPP5F, ARID4A, POGLUT1, ZNF548, NOLC1, BORCS7, ZNF764, CDK20, RPS9, ZNF320, UQCRQ, STK16, ZFP91, CRHBP, MTHFD1, ZNF589,
MAGI3, NOL7, MGME1, SAMTOR, ATG3, GNB2, THOP1, UXS1, RSPH14, RPL34, FAM193A, B3GNT5, IVD, MICOS13, MRPL10, MEMO1, TOP1, FAU, PRR5L, SPAG9, ZSWIM7, ISG20L2, ZNF260, PARN, BTRC,
TMEM181, SYNE1, GMNN, DMXL2, EHD3, NFXL1, SP7, TSEN2, VPS72, PFAS, NYAP1, YTHDF3, FILIP1L, NIPA2, U2SURP, MRPL24, SYT14, TBX15, UBE2G1, CDCA3, LRRC4, RBAK-RBAKDN, C2orf42, ENKUR, AKIP1,
TMTC4, ZDHHC16, CRNKL1, SNX3, SSBP3, AHCY, DNAJC6, HTD2, TRIM28, MCEE, GALM, NDRG4, MIPOL1, CUTA, PSME4, TAF1D, CEP135, TDRP, DNAL1, GPN3, SEC63, ZNF79, TOR2A, CNTRL, RPS5,
COPB2, PRPSAP2, PGAP1, MAGI2, PAPLN, NDUFS8, GNL1, MTTP, PA2G4, WWC2, HNRNPL, KIAA0753, IK, WTAP, CENPK, SPATA7, ETV3, MAP3K3, RNF182, MECOM, MINDY2, IPO5, ZSWIM2, TXLNG, RIC8B,
RCHY1, GOLT1B, UBAP2L, CFAP418, TXNDC9, CSE1L, SMG7, ACOX1, CREB3L2, DDX18, OCIAD1, EGLN3, KMT2D, UBR4, MRPL44, LSM4, ELAVL2, ORC1, CCNT1, PPP4R3A, EIF2B1, MPC2, HDAC7, HIF1A, MRTFA,
USP10, KPNB1, UBE2Q1, EMC1, DHX8, PLEKHM3, DIPK2A, SUGT1, NOL11, PRPF8, PHF5A, MAP4K1, TOMM20, HBS1L, FCHO1, SLC25A26, TCTN3, DPY30, PRKCB, KRAS, LYPLA1, ZSWIM1, RLIM, DNAJC19, STARD6,
LRRIQ1, SMARCAD1, TAF6, UQCC1, ADD1, ASMTL, MSI1, SELENOT, PSMB3, SLC2A4, PEX1, TLR6, UBN2, ZNF165, C6orf89, CCDC181, ALDH6A1, TMEM170A, IFT140, SLC20A2, DPY19L4, SLC35B4, HDAC2, ZNF503, DNAJC21

Transcription factor: POU3F2 (POU class 3 homeobox 2)
